# PANK1

Organism: Homo sapiens
Source: miEAA, NPInter mature

microRNAs (97):
- hsa-miR-101-3p
- hsa-miR-103a-2-5p
- hsa-miR-107
- hsa-miR-10a-3p
- hsa-miR-1202
- hsa-miR-1237-3p
- hsa-miR-1248
- hsa-miR-1252-5p
- hsa-miR-126-3p
- hsa-miR-1283
- hsa-miR-1290
- hsa-miR-1299
- hsa-miR-1323
- hsa-miR-135a-5p
- hsa-miR-135b-3p
- hsa-miR-136-3p
- hsa-miR-139-3p
- hsa-miR-144-3p
- hsa-miR-153-3p
- hsa-miR-154-3p
- hsa-miR-155-3p
- hsa-miR-15a-3p
- hsa-miR-15b-3p
- hsa-miR-16-1-3p
- hsa-miR-181a-3p
- hsa-miR-181b-5p
- hsa-miR-181c-3p
- hsa-miR-181d-5p
- hsa-miR-183-3p
- hsa-miR-186-3p
- hsa-miR-195-3p
- hsa-miR-205-3p
- hsa-miR-205-5p
- hsa-miR-2117
- hsa-miR-214-3p
- hsa-miR-218-1-3p
- hsa-miR-26b-3p
- hsa-miR-302a-3p
- hsa-miR-3065-3p
- hsa-miR-3074-3p
- hsa-miR-30b-3p
- hsa-miR-3126-3p
- hsa-miR-3130-3p
- hsa-miR-3156-5p
- hsa-miR-3167
- hsa-miR-3190-5p
- hsa-miR-3202
- hsa-miR-335-3p
- hsa-miR-338-3p
- hsa-miR-34a-3p
- hsa-miR-371a-3p
- hsa-miR-373-3p
- hsa-miR-424-3p
- hsa-miR-4262
- hsa-miR-4291
- hsa-miR-448
- hsa-miR-450b-3p
- hsa-miR-452-3p
- hsa-miR-485-3p
- hsa-miR-497-3p
- hsa-miR-518a-3p
- hsa-miR-518c-3p
- hsa-miR-518e-3p
- hsa-miR-520d-3p
- hsa-miR-520g-3p
- hsa-miR-520h
- hsa-miR-524-3p
- hsa-miR-541-3p
- hsa-miR-548c-3p
- hsa-miR-548d-3p
- hsa-miR-548l
- hsa-miR-548o-3p
- hsa-miR-548x-3p
- hsa-miR-561-3p
- hsa-miR-569
- hsa-miR-578
- hsa-miR-581
- hsa-miR-582-3p
- hsa-miR-588
- hsa-miR-590-3p
- hsa-miR-607
- hsa-miR-616-3p
- hsa-miR-655-3p
- hsa-miR-657
- hsa-miR-664a-3p
- hsa-miR-6838-5p
- hsa-miR-761
- hsa-miR-766-3p
- hsa-miR-767-3p
- hsa-miR-802
- hsa-miR-875-3p
- hsa-miR-876-3p
- hsa-miR-888-3p
- hsa-miR-891b
- hsa-miR-942-5p
- hsa-miR-944
- hsa-miR-96-3p
